Organism: Homo sapiens
Source: Harmonizome dataset DisGeNET Gene-Disease Associations
Set type: disease
Association: gene-disease associations curated from genetic association studies
Measurement: genetic association by data aggregation from genome-wide association and other genetic association studies

Genes (14):
AQP2 ATG5 CNR1 COL4A5 COMT CYP1A2 CYP2D6 DNASE1L3 HSPA4 HTR2B MAOA MMP9 SLC2A10 SLC6A4

Gene list: Ecstasy Related Disorders
Link: https://www.disgenet.org/browser/0/1/0/C4284120
